Organism: Homo sapiens
Source: Probes & Drugs

Targets (23):
- ADRA1A (adrenoceptor alpha 1A): biochemical pActivity 5.95
- ADRA1B (adrenoceptor alpha 1B): biochemical pActivity 5.06
- ADRA2A (adrenoceptor alpha 2A): biochemical pActivity 7.34
- ADRB1 (adrenoceptor beta 1): biochemical pActivity 5.8
- ADRB2 (adrenoceptor beta 2): biochemical pActivity 5.46
- CPT2 (carnitine palmitoyltransferase 2): biochemical pActivity 7.57
- DRD1 (dopamine receptor D1): biochemical pActivity 6.75
- DRD2 (dopamine receptor D2): biochemical pActivity 6.96
- DRD4 (dopamine receptor D4): biochemical pActivity 6.8
- DRD5 (dopamine receptor D5): biochemical pActivity 6.46
- HRH1 (histamine receptor H1): biochemical pActivity 5.81
- HTR1A (5-hydroxytryptamine receptor 1A): biochemical pActivity 8.55
- HTR1B (5-hydroxytryptamine receptor 1B): biochemical pActivity 8.41
- HTR1D (5-hydroxytryptamine receptor 1D): biochemical pActivity 8.11
- HTR1E (5-hydroxytryptamine receptor 1E): biochemical pActivity 7.03
- HTR2A (5-hydroxytryptamine receptor 2A): biochemical pActivity 8.57
- HTR2B (5-hydroxytryptamine receptor 2B): biochemical pActivity 8.53
- HTR2C (5-hydroxytryptamine receptor 2C): biochemical pActivity 7.51
- HTR4 (5-hydroxytryptamine receptor 4): biochemical pActivity 6.0
- HTR5A (5-hydroxytryptamine receptor 5A): biochemical pActivity 8.05
- HTR5BP (5-hydroxytryptamine receptor 5B, pseudogene): biochemical pActivity 8.49
- HTR6 (5-hydroxytryptamine receptor 6): biochemical pActivity 8.4
- HTR7 (5-hydroxytryptamine receptor 7): biochemical pActivity 8.18

Compound: LSD
